# negative regulation of macrophage chemotaxis

Organism: Rattus norvegicus
Source: Gene Ontology annotations
Aspect: biological process
Evidence codes: ISO sequence orthology

Any process that decreases the rate, frequency or extent of macrophage chemotaxis. Macrophage chemotaxis is the movement of a macrophage in response to an external stimulus.

Genes annotated directly (2):
- Slamf8 (SLAM family member 8): acts upstream of or within, ISO
- Cyp19a1 (cytochrome P450, family 19, subfamily a, polypeptide 1): acts upstream of or within, ISO

Genes annotated directly: involved in, ISO (4):
C5, Ddt, Mif, Stap1

Identifier: GO:0010760
Parent terms: is a negative regulation of leukocyte chemotaxis; is a regulation of macrophage chemotaxis; is a negative regulation of macrophage migration
Regulates: negatively regulates macrophage chemotaxis
